Gene list: WP_INTEGRIN_MEDIATED_CELL_ADHESION
Species: Homo sapiens
Database: MSigDB 2026.2.Hs, WikiPathways
Description: Integrin mediated cell adhesion
Exact source: WP185

Members (102):
- AKT1 (AKT serine/threonine kinase 1)
- AKT2 (AKT serine/threonine kinase 2)
- AKT3 (AKT serine/threonine kinase 3)
- ARAF (A-Raf proto-oncogene, serine/threonine kinase)
- ARHGEF7 (Rho guanine nucleotide exchange factor 7)
- BCAR1 (BCAR1 scaffold protein, Cas family member)
- BRAF (B-Raf proto-oncogene, serine/threonine kinase)
- BUB1B-PAK6 (BUB1B-PAK6 readthrough)
- CAPN1 (calpain 1)
- CAPN10 (calpain 10)
- CAPN11 (calpain 11)
- CAPN2 (calpain 2)
- CAPN3 (calpain 3)
- CAPN5 (calpain 5)
- CAPN6 (calpain 6)
- CAPN7 (calpain 7)
- CAPN9 (calpain 9)
- CAPNS1 (calpain small subunit 1)
- CAV1 (caveolin 1)
- CAV2 (caveolin 2)
- CAV3 (caveolin 3)
- CDC42 (cell division cycle 42)
- CRK (CRK proto-oncogene, adaptor protein)
- CSK (C-terminal Src kinase)
- DOCK1 (dedicator of cytokinesis 1)
- FYN (FYN proto-oncogene, Src family tyrosine kinase)
- GIT2 (GIT ArfGAP 2)
- GRB2 (growth factor receptor bound protein 2)
- HRAS (HRas proto-oncogene, GTPase)
- ILK (integrin linked kinase)
- ITGA1 (integrin subunit alpha 1)
- ITGA10 (integrin subunit alpha 10)
- ITGA11 (integrin subunit alpha 11)
- ITGA2 (integrin subunit alpha 2)
- ITGA2B (integrin subunit alpha 2b)
- ITGA3 (integrin subunit alpha 3)
- ITGA4 (integrin subunit alpha 4)
- ITGA5 (integrin subunit alpha 5)
- ITGA6 (integrin subunit alpha 6)
- ITGA7 (integrin subunit alpha 7)
- ITGA8 (integrin subunit alpha 8)
- ITGA9 (integrin subunit alpha 9)
- ITGAD (integrin subunit alpha D)
- ITGAE (integrin subunit alpha E)
- ITGAL (integrin subunit alpha L)
- ITGAM (integrin subunit alpha M)
- ITGAV (integrin subunit alpha V)
- ITGAX (integrin subunit alpha X)
- ITGB1 (integrin subunit beta 1)
- ITGB2 (integrin subunit beta 2)
- ITGB3 (integrin subunit beta 3)
- ITGB4 (integrin subunit beta 4)
- ITGB5 (integrin subunit beta 5)
- ITGB6 (integrin subunit beta 6)
- ITGB7 (integrin subunit beta 7)
- ITGB8 (integrin subunit beta 8)
- MAP2K1 (mitogen-activated protein kinase kinase 1)
- MAP2K2 (mitogen-activated protein kinase kinase 2)
- MAP2K3 (mitogen-activated protein kinase kinase 3)
- MAP2K5 (mitogen-activated protein kinase kinase 5)
- MAP2K6 (mitogen-activated protein kinase kinase 6)
- MAPK1 (mitogen-activated protein kinase 1)
- MAPK10 (mitogen-activated protein kinase 10)
- MAPK12 (mitogen-activated protein kinase 12)
- MAPK4 (mitogen-activated protein kinase 4)
- MAPK6 (mitogen-activated protein kinase 6)
- MAPK7 (mitogen-activated protein kinase 7)
- MIR34C (microRNA 34c)
- MYLK2 (myosin light chain kinase 2)
- MYPN (myopalladin)
- PAK1 (p21 (RAC1) activated kinase 1)
- PAK2 (p21 (RAC1) activated kinase 2)
- PAK3 (p21 (RAC1) activated kinase 3)
- PAK4 (p21 (RAC1) activated kinase 4)
- PAK6 (p21 (RAC1) activated kinase 6)
- PDPK1 (3-phosphoinositide dependent protein kinase 1)
- PIK3R2 (phosphoinositide-3-kinase regulatory subunit 2)
- PTK2 (protein tyrosine kinase 2)
- PXN (paxillin)
- RAC1 (Rac family small GTPase 1)
- RAC2 (Rac family small GTPase 2)
- RAC3 (Rac family small GTPase 3)
- RAF1 (Raf-1 proto-oncogene, serine/threonine kinase)
- RAP1A (RAP1A, member of RAS oncogene family)
- RAP1B (RAP1B, member of RAS oncogene family)
- RAPGEF1 (Rap guanine nucleotide exchange factor 1)
- RHO (rhodopsin)
- ROCK1 (Rho associated coiled-coil containing protein kinase 1)
- ROCK2 (Rho associated coiled-coil containing protein kinase 2)
- SELENOP (selenoprotein P)
- SHC1 (SHC adaptor protein 1)
- SHC3 (SHC adaptor protein 3)
- SORBS1 (sorbin and SH3 domain containing 1)
- SOS1 (SOS Ras/Rac guanine nucleotide exchange factor 1)
- SRC (SRC proto-oncogene, non-receptor tyrosine kinase)
- TLN1 (talin 1)
- TNS1 (tensin 1)
- VASP (vasodilator stimulated phosphoprotein)
- VAV2 (vav guanine nucleotide exchange factor 2)
- VAV3 (vav guanine nucleotide exchange factor 3)
- VCL (vinculin)
- ZYX (zyxin)
